Organism: Homo sapiens
Source: miEAA, miRWalk GO mature

microRNAs (25):
- hsa-miR-1-3p
- hsa-let-7i-5p
- hsa-miR-424-5p
- hsa-miR-15b-5p
- hsa-miR-26b-5p
- hsa-miR-200c-3p
- hsa-miR-615-3p
- hsa-miR-331-3p
- hsa-miR-335-5p
- hsa-miR-744-5p
- hsa-miR-155-5p
- hsa-miR-16-5p
- hsa-miR-125b-5p
- hsa-miR-375-3p
- hsa-miR-214-3p
- hsa-miR-29b-3p
- hsa-miR-92a-3p
- hsa-miR-197-3p
- hsa-miR-221-3p
- hsa-let-7b-5p
- hsa-miR-186-5p
- hsa-miR-324-5p
- hsa-miR-146a-5p
- hsa-let-7i
- hsa-miR-21-5p

microRNA set: GO0032727 positive regulation of interferon alpha production
